Gene list: PRDX3
Organism: Homo sapiens
Source: Harmonizome dataset MSigDB Cancer Gene Co-expression Modules
Set type: co-expressed gene
Association: gene-gene associations by co-expression of genes across collections of microarray samples
Measurement: gene expression by microarray or RNA-seq
peroxiredoxin 3. This gene encodes a mitochondrial protein with antioxidant function. The protein is similar to the C22 subunit of Salmonella typhimurium alkylhydroperoxide reductase, and it can rescue bacterial resistance to alkylhydroperoxide in E. coli that lack the C22 subunit. The human and mouse genes are highly conserved, and they map to the regions syntenic between mouse and human chromosomes. Sequence comparisons with recently cloned mammalian homologs suggest that these genes consist of a family that is responsible for the regulation of cellular proliferation, differentiation and antioxidant functions. This family member can protect cells from oxidative stress, and it can promote cell survival in prostate cancer. Alternative splicing of this gene results in multiple transcript variants. Related pseudogenes have been identified on chromosomes 1, 3, 13 and 22. [provided by RefSeq, Oct 2014] (NCBI Entrez Gene Database, 10935)
Link: http://www.broadinstitute.org/gsea/msigdb/cards/MORF_PRDX3

Genes (84):
PRDX3 IFRD1 LYPLA1 GNG5 SRSF1 PPT1 TRAPPC3 HADHA PSMB2 SET ATP5MC3 ATP5PO HCCS RAD23B KARS1 SOD1 NDUFC1 KHDRBS1 RAD23A MRPS18B HNRNPA2B1 ATP5PF SUMO1 MTDH TMEM106C
CSNK2B SYPL1 KPNA2 PDHB HNRNPAB EI24 VPS26A HAX1 MDH1 ATP5PD ACTR3 AHSA1 G3BP2 CCT5 IDH3G NDUFV2 AP3S1 TUFM NDUFV1 SSBP1 DLD HSPA9 STARD7 CYC1 BUB3
DAP SNRPE PARK7 VBP1 MAP2K2 ELOC CANX POP5 FAM120A SDHB COX5A CYCS COPS5 GLB1 H2AZ1 HSPA4 PSMD7 AKR7A2 HAT1 NSDHL NDUFS1 ALG8 ATP5F1D NDUFB3 SRP9
HADHB SEM1 PPM1G HDAC2 UQCRC2 AFG3L2 AP2S1 ATXN10 G3BP1
